Organism: Drosophila melanogaster
Source: Alliance of Genome Resources curated wild-type expression

Genes expressed here (2):
- Ndg (Nidogen): (embryonic stage 15, in situ reporter) PMID:22378636; (embryonic stage 16, in situ reporter) PMID:22378636; 1 more
- TyrRII (Tyramine receptor II): (third instar larval stage, in situ reporter) PMID:25743690

Structure: embryonic/larval midgut muscle cell
Muscle cell of a muscle of the embryonic or larval midgut.
Identifier: FBbt:00001051
Synonyms: larva midgut muscle cell
Parent terms: is a larval visceral muscle cell; is a embryonic/larval midgut cell; is a midgut muscle cell
